Organism: Danio rerio
Source: Gene Ontology annotations
Aspect: molecular function
Evidence codes: IBA biological aspect of ancestor; IEA electronic annotation

Genes annotated directly (6):
- grin2bb: enables, IBA; IEA
- grin3bb: contributes to, IBA
- grin3ba: contributes to, IBA
- grin2ca: enables, IBA; IEA
- grin2aa: enables, IBA; IEA
- grin1b: contributes to, IBA | enables, IEA

Genes annotated directly: enables, IEA (7):
grin1a, grin2ab, grin2ba, grin2cb, grin2da, grin2db, grin3a

GO term: NMDA glutamate receptor activity
A cation channel that opens in response to binding by extracellular glutmate, but only if glycine or D-serine is also bound and the membrane is depolarized. Voltage gating is indirect, due to ejection of bound magnesium from the pore at permissive voltages.
Identifier: GO:0004972
Synonyms: N-methyl-D-aspartate selective glutamate receptor activity; NMDA receptor
Parent terms: is a glutamate-gated receptor activity; is a voltage-gated monoatomic ion channel activity
